# PMC8989655-NIHMS1777806-supplement-Source Data Fig 4.xlsx-Figure 4b-Late Down

Organism: Homo sapiens
Source: Enrichr library Rummagene signatures
Set type: gene sets mined from supplementary tables of open-access papers
Resource: https://rummagene.com/

Labelled down (40):
- ID3 (inhibitor of DNA binding 3)
- AHRR (aryl hydrocarbon receptor repressor)
- GATAD1 (GATA zinc finger domain containing 1)
- STAT1 (signal transducer and activator of transcription 1)
- RARG (retinoic acid receptor gamma)
- PRDM1 (PR/SET domain 1)
- NCOA2 (nuclear receptor coactivator 2)
- IKZF2 (IKAROS family zinc finger 2)
- FOSL2 (FOS like 2, AP-1 transcription factor subunit)
- MZF1 (myeloid zinc finger 1)
- INTS12 (integrator complex subunit 12)
- HNF1B (HNF1 homeobox B)
- STAT5A (signal transducer and activator of transcription 5A)
- ERCC6 (ERCC excision repair 6, chromatin remodeling factor)
- KLF7 (KLF transcription factor 7)
- MYB (MYB proto-oncogene, transcription factor)
- ZFP36 (ZFP36 zinc finger CCCH-type)
- CBX7 (chromobox 7)
- FOXP1 (forkhead box P1)
- CREBBP (CREB binding lysine acetyltransferase)
- PML (PML nuclear body scaffold)
- AHR (aryl hydrocarbon receptor)
- FOSL1 (FOS like 1, AP-1 transcription factor subunit)
- CDKN1B (cyclin dependent kinase inhibitor 1B)
- TBX21 (T-box transcription factor 21)
- MAF (MAF bZIP transcription factor)
- NFIL3 (nuclear factor, interleukin 3 regulated)
- IRF1 (interferon regulatory factor 1)
- POU2F2 (POU class 2 homeobox 2)
- NFKBIZ (NFKB inhibitor zeta)
- TRIM25 (tripartite motif containing 25)
- MEF2C (myocyte enhancer factor 2C)
- RUNX2 (RUNX family transcription factor 2)
- ZXDC (ZXD family zinc finger C)
- HEY1 (hes related family bHLH transcription factor with YRPW motif 1)
- HIF1A (hypoxia inducible factor 1 subunit alpha)
- BCL3 (BCL3 transcription coactivator)
- NAB2 (NGFI-A binding protein 2)
- ZNF318 (zinc finger protein 318)
- FOXN3 (forkhead box N3)

Study: PMC8989655
